Organism: Homo sapiens
Source: Probes & Drugs

Targets (21):
- GABRB2 (gamma-aminobutyric acid type A receptor subunit beta2): biochemical pActivity 5.22
- GABRG1 (gamma-aminobutyric acid type A receptor subunit gamma1): biochemical pActivity 5.22
- BCHE (butyrylcholinesterase): biochemical pActivity 8.25
- ACHE (acetylcholinesterase (Yt blood group)): biochemical pActivity 9.09
- GABRP (gamma-aminobutyric acid type A receptor subunit pi): biochemical pActivity 5.22
- GABRB1 (gamma-aminobutyric acid type A receptor subunit beta1): biochemical pActivity 5.22
- BACE1 (beta-secretase 1): biochemical pActivity 5.12
- GABRG3 (gamma-aminobutyric acid type A receptor subunit gamma3): biochemical pActivity 5.22
- APP (amyloid beta precursor protein): biochemical pActivity 5.08
- GABRA4 (gamma-aminobutyric acid type A receptor subunit alpha4): biochemical pActivity 5.22
- GABRA3 (gamma-aminobutyric acid type A receptor subunit alpha3): biochemical pActivity 5.22
- GABRG2 (gamma-aminobutyric acid type A receptor subunit gamma2): biochemical pActivity 5.22
- GABRA2 (gamma-aminobutyric acid type A receptor subunit alpha2): biochemical pActivity 5.22
- NOS3 (nitric oxide synthase 3): biochemical pActivity 5.54
- GABRA5 (gamma-aminobutyric acid type A receptor subunit alpha5): biochemical pActivity 5.22
- GABRA6 (gamma-aminobutyric acid type A receptor subunit alpha6): biochemical pActivity 5.22
- GABRD (gamma-aminobutyric acid type A receptor subunit delta): biochemical pActivity 5.22
- GABRB3 (gamma-aminobutyric acid type A receptor subunit beta3): biochemical pActivity 5.22
- GABRE (gamma-aminobutyric acid type A receptor subunit epsilon): biochemical pActivity 5.22
- GABRA1 (gamma-aminobutyric acid type A receptor subunit alpha1): biochemical pActivity 5.22
- GABRQ (gamma-aminobutyric acid type A receptor subunit theta): biochemical pActivity 5.22

Compound: Bis-7-tacrine
